Organism: Homo sapiens
Source: singleCellBase
Tissue: Ovary

Markers, PMID 32783948 (3):
- CYP17A1 (cytochrome P450 family 17 subfamily A member 1)
- LHCGR (luteinizing hormone/choriogonadotropin receptor)
- INSL3 (insulin like 3)

Cell type: Theca interna, Ovary
Papers: Comparison of Human Antral Follicles of Xenograft versus Ovarian Origin Reveals Disparate Molecular Signatures
